CAMKK-AMPK signaling cascade
Candida dubliniensis CD36, Gene Ontology annotations

The series of molecular signals in which calmodulin-dependent protein kinase activity enabled by a CAMKK directly activates an AMPK. The cascade begins with calmodulin binding calcium which in turn binds CAMKK enabling its calmodulin-dependent protein kinase activity. The cascade ends with AMP-activated protein kinase activity.

Identifier: GO:0061762
Parent terms: is a calcium-mediated signaling
Aspect: biological process
Evidence codes: IEA electronic annotation

Genes annotated directly (1):
- SNF1 (AMP-activated serine/threonine-protein kinase catalytic subunit): acts upstream of or within, IEA
